Mutagen sensitivity
Homo sapiens, Enrichr library Rare Diseases GeneRIF Gene Lists

Set type: genes associated with a disease
Resource: https://www.ncbi.nlm.nih.gov/gene/about-generif

Genes (167):
AMH, SLC4A4, SPP1, MIR21, IL2RA, E2F1, ERCC4, PRKDC, BRCA2, TIMP1, HSD11B2, H2AX, ERCC1, ESR1, CDKN2A, HSPA5, CYP2C19, NEIL2, TNFRSF8, ERBB2, NBN, MYC, MLH1, TK1, CYP1A1,
FANCD2, CYP2E1, ANGPT1, XPA, RAD23B, BCL6, TRPV1, NAT2, XRCC6, KRAS, YWHAZ, AGTR1, EGFR, XRCC5, XRCC3, RAD54L, MPG, DCLRE1C, DAPK1, SNCA, GSTA1, TP53, ALB, BLMH, PIK3CG,
SMC6, PLAU, RAD51, ATM, MTARC2, EXO1, POLB, ERCC6, LGALS3, GAPDH, BLM, IL10, DCT, BCL2L11, AKT1, PPARA, CD34, PIK3CA, APTX, EPHX1, TOPBP1, OGG1, RAD50, FOXA1, CXCR4,
GSTM1, ABCC1, RARB, ERCC5, MYD88, IFNA2, E2F3, CHD1L, EME1, CCND1, SLC10A2, CYP21A1P, NPPB, GEN1, XRCC4, CYP3A5, HLTF, ATMIN, NSMCE3, BIRC5, TYMS, TNFRSF1A, ERCC2, NEK1, HSP90AA1,
NCAM1, CD40, PRDX1, HIP1R, POLK, RTEL1, WRN, XRCC2, LIG4, TOP2A, RNF168, TNF, MUS81, NQO1, MIR31, ALDH1A1, SULT1A1, CYP2C9, PARP1, CYP2B6, ERCC8, TIMM50, SERPINE1, SMC5, MPO,
RAD18, FANCC, RAD54B, PCNA, GDF15, GSTP1, APEX1, BCL2, RAG1, SLC2A1, RB1, TAS2R43, RAD51B, RECQL4, MGMT, HMGA2, MTHFR, SEM1, RAD52, BTBD2, FBH1, MSH2, SLC2A3, APC, MAPT,
RECQL, REV3L, DNMT1, CEBPA, HRAS, EMX2, XPC, MRE11, CYBA, SLC6A2, RAD9A, XRCC1, DNMT3B, GSTT1, CDK9, ABCB1, BRCA1
